GO term: arginine binding
Species: Saccharomyces cerevisiae S288C
Database: Gene Ontology annotations
Description: Binding to 2-amino-5-(carbamimidamido)pentanoic acid.
Identifier: GO:0034618
Synonyms: Arg binding
Parent terms: is a amino acid binding; is a carboxylic acid binding; is a cation binding
Aspect: molecular function
Evidence codes: IDA direct assay; IMP mutant phenotype

Genes annotated directly (1):
- VSB1 (Vsb1p): enables, IMP (occurs in fungal-type vacuole membrane) PMID:33704406

Complexes and other annotated entities (1):
- N-acetylglutamate synthase NAGS/NAGK complex: enables, IDA PMID:12603335
